MPLKIP (Homo sapiens): relations recorded in curated interaction databases

MPLKIP interacts with AKAP8L (IntAct) [PMID 32296183]; ATE1 (BioGRID) [PMID 33961781]; CARM1 (BioGRID) [PMID 33961781]; CDK7 (BioGRID) [PMID 26186194]; CDV3 (BioGRID) [PMID 22939629]; COA7 (BioGRID) [PMID 33961781]; DBR1 (IntAct/BioGRID) [PMID 28514442, 33961781]; EFTUD2 (BioGRID) [PMID 28515276]; EGLN3 (BioGRID) [PMID 26972000]; GORASP2 (IntAct/BioGRID) [PMID 32296183]; HSP90AB4P (BioGRID) [PMID 33961781]; IFI30 (BioGRID) [PMID 33961781]; KCTD17 (IntAct/BioGRID) [PMID 26186194, 28514442]; MRPL53 (BioGRID) [PMID 22939629]; NDOR1 (BioGRID) [PMID 33961781]; NDUFA7 (BioGRID) [PMID 22939629]; NEDD8-MDP1 (BioGRID) [PMID 33961781]; NTAQ1 (IntAct/BioGRID) [PMID 32296183]; PLK1 (BioGRID) [PMID 33961781]; POLR2F (BioGRID) [PMID 33961781]; PPIF (BioGRID) [PMID 22939629]; RAF1 (BioGRID) [PMID 36244648]; RBM27 (BioGRID) [PMID 22939629]; RECQL4 (BioGRID) [PMID 29229926]; SARNP (BioGRID) [PMID 22939629].
MPLKIP interacts with SBDS (BioGRID) [PMID 22939629]; SCAMP3 (BioGRID) [PMID 22939629]; SCP2 (BioGRID) [PMID 22939629]; SERPINH1 (BioGRID) [PMID 22939629]; SF1 (BioGRID) [PMID 22939629]; SF3B4 (BioGRID) [PMID 22939629]; SUGP1 (BioGRID) [PMID 22939629]; THY1 (BioGRID) [PMID 22939629]; XPO1 (BioGRID) [PMID 26673895]; ZRANB1 (BioGRID) [PMID 35944360].